phosphatidylinositol-4,5-bisphosphate phospholipase C activity
Caenorhabditis elegans, Gene Ontology annotations

Catalysis of the reaction: a 1,2-diacyl-sn-glycero-3-phospho-(1D-myo-inositol-4,5-bisphosphate) + H2O = 1D-myo-inositol 1,4,5-trisphosphate + a 1,2-diacyl-sn-glycerol + H+.

Identifier: GO:0004435
Synonyms: 1-phosphatidylinositol-4,5-bisphosphate phosphodiesterase activity; phosphatidylinositol-4,5-bisphosphate phospholipase C-type activity
Parent terms: is a C-type glycerophospholipase activity
Aspect: molecular function
Evidence codes: IBA biological aspect of ancestor; IDA direct assay; IEA electronic annotation; ISS sequence or structural similarity

Genes annotated directly (3):
- egl-8 (1-phosphatidylinositol 4,5-bisphosphate phosphodiesterase;1-phosphatidylinositol 4,5-bisphosphate phosphodiesterase beta egl-8;Phosphoinositide phospholipase C): enables, IEA; ISS; IBA
- gtnt-47 (Glycosyltransferase family 92 protein): enables, IEA
- plc-1 (1-phosphatidylinositol 4,5-bisphosphate phosphodiesterase epsilon-1;Phosphoinositide phospholipase C): enables, IDA PMID:9497345; IEA; IBA

Genes annotated directly: enables, IEA; IBA (4):
plc-2, plc-3, plc-4, pll-1
